Organism: Homo sapiens
Source: Harmonizome dataset GO Biological Process Annotations 2025
Set type: biological process
Association: gene-biological process associations from curated gene annotations
Measurement: association by literature curation

Genes (10):
- AMER2 (APC membrane recruitment protein 2)
- EDA2R (ectodysplasin A2 receptor)
- ITGA6 (integrin subunit alpha 6)
- ITGAM (integrin subunit alpha M)
- KRT6B (keratin 6B)
- LHX1 (LIM homeobox 1)
- SMURF1 (SMAD specific E3 ubiquitin protein ligase 1)
- STX2 (syntaxin 2)
- VAX2 (ventral anterior homeobox 2)
- ZBTB7B (zinc finger and BTB domain containing 7B)

Set: ectoderm development
The process whose specific outcome is the progression of the ectoderm over time, from its formation to the mature structure. In animal embryos, the ectoderm is the outer germ layer of the embryo, formed during gastrulation. (Gene Ontology, GO_0007398)
Link: http://amigo.geneontology.org/amigo/term/GO:0007398
